Disease: lissencephaly 8
Species: Danio rerio
Database: Alliance of Genome Resources disease annotations
Description: A lissencephaly characterized by delayed psychomotor development, intellectual disability with poor or absent speech, early-onset refractory seizures, and hypotonia that has material basis in homozygous or compound heterozygous mutation in the TMTC3 gene on chromosome 12q21.32.
Identifier: DOID:0112233
Synonyms: LIS8; TMTC3-RELATED CONDITION
Parent terms: is a lissencephaly; is a autosomal recessive disease
Evidence codes: IEA electronic annotation

Associated genes (1):
- tmtc3 (transmembrane O-mannosyltransferase targeting cadherins 3): implicated via orthology, IEA based on TMTC3 (Hsa)
